Disease: periapical periodontitis
Species: Danio rerio
Database: Alliance of Genome Resources disease annotations
Description: Inflammation of the PERIAPICAL TISSUE. It includes general, unspecified, or acute nonsuppurative inflammation. Chronic nonsuppurative inflammation is PERIAPICAL GRANULOMA. Suppurative inflammation is PERIAPICAL ABSCESS.
Identifier: DOID:823
Synonyms: Acute Nonsuppurative Periodontitis; Apical Periodontitis
Parent terms: is a periodontitis; is a Periapical Diseases
Child terms with annotated genes: periapical granuloma (5)
Evidence codes: IEA electronic annotation

Associated genes (9):
- il17a/f2 (interleukin 17a/f2): marker via orthology, IEA based on Il17a (Rno)
- ciita (class II, major histocompatibility complex, transactivator): implicated via orthology, IEA based on Ciita (Rno)
- ccr11.1 (chemokine (C-C motif) receptor 11.1): marker via orthology, IEA based on Ccr2 (Rno)
- tbx21 (T-box transcription factor 21): marker via orthology, IEA based on Tbx21 (Rno)
- il17a/f3 (interleukin 17a/f3): marker via orthology, IEA based on Il17a (Rno)
- ccl38.6 (chemokine (C-C motif) ligand 38, duplicate 6): marker via orthology, IEA based on CCL7 (Hsa); IEA based on Ccl2 (Rno)
- ccl38.1 (chemokine (C-C motif) ligand 38, duplicate 1): marker via orthology, IEA based on Ccl2 (Rno); IEA based on CCL7 (Hsa)
- il17a/f1 (interleukin 17a/f1): marker via orthology, IEA based on Il17a (Rno)
- ccl35.2 (chemokine (C-C motif) ligand 35, duplicate 2): marker via orthology, IEA based on Ccl2 (Rno)

Further genes annotated to more specific terms (2):
- si:cabz01093077.1 (si:cabz01093077.1)
- ccr2 (C-C motif chemokine receptor 2)
